Pathway: terpenoid biosynthetic pathway
Species: Rattus norvegicus
Database: Rat Genome Database Pathway Ontology annotations
Description: Those metabolic reactions involved in the synthesis of terpenoids. The terpenoids, sometimes referred to as isoprenoids, are a class of naturally-occurring chemicals. Terpenoids are derived from five-carbon isoprene units and are assembled and modified in manifold ways. They are classified according to the number of isoprene units. The mevalonate pathway and the non-mevalonate MEP/DOXP pathway are the two biosynthetic routes. The first can branch into non-sterol and sterol-producing compounds. The second is only found in plants.
Identifier: PW:0000184
Parent terms: is a terpene and terpenoid biosynthetic pathway
Child terms with annotated genes: monoterpenoid biosynthetic pathway (21)
Evidence codes: IEA electronic annotation

Genes annotated directly: IEA from KEGG (14):
Pmvk Mvd Fdps Hmgcs1 Idi1 Ggps1 Hmgcs2 Acat2 Dhdds Hmgcr Pdss2 Mvk Idi2l3 Acat1

Further genes annotated to more specific terms (21):
- Naprt (nicotinate phosphoribosyltransferase)
- Aox1 (aldehyde oxidase 1)
- Nt5c1b (5'-nucleotidase, cytosolic IB)
- Nudt12 (nudix hydrolase 12)
- Nt5e (5' nucleotidase, ecto)
- Nmnat1 (nicotinamide nucleotide adenylyltransferase 1)
- Nmnat2 (nicotinamide nucleotide adenylyltransferase 2)
- Nt5m (5',3'-nucleotidase, mitochondrial)
- Bst1 (bone marrow stromal cell antigen 1)
- Nadsyn1 (NAD synthetase 1)
- Nt5c1a (5'-nucleotidase, cytosolic IA)
- Nnt (nicotinamide nucleotide transhydrogenase)
- Enpp1 (ectonucleotide pyrophosphatase/phosphodiesterase 1)
- Nt5c3a (5'-nucleotidase, cytosolic IIIA)
- Nadk (NAD kinase)
- Qprt (quinolinate phosphoribosyltransferase)
- Cd38 (CD38 molecule)
- Nnmt (nicotinamide N-methyltransferase)
- Nampt (nicotinamide phosphoribosyltransferase)
- Enpp3 (ectonucleotide pyrophosphatase/phosphodiesterase 3)
- Aox2 (aldehyde oxidase 2)
